# Crp-1 iModulon

Organism: Escherichia coli K-12 MG1655
Source: iModulonDB, dataset precise815
Method: independent component analysis of an RNA expression compendium
Expression variance explained: 0.61%

Member genes:
- ychH (b1205): stress-induced protein [Function unknown]
- aldA (b1415): aldehyde dehydrogenase A [Energy production and conversion]
- ydcH (b1426): protein YdcH [Function unknown]
- manX (b1817): mannose-specific PTS enzyme IIAB component [Carbohydrate transport and metabolism]
- manY (b1818): mannose-specific PTS enzyme IIC component [Carbohydrate transport and metabolism]
- manZ (b1819): mannose-specific PTS enzyme IID component [Carbohydrate transport and metabolism]
- yobD (b1820): conserved inner membrane protein YobD [Function unknown]
- gatR (b4498): DNA-binding transcriptional repressor GatR, N-terminal fragment
- gatD (b2091): galactitol-1-phosphate 5-dehydrogenase [Amino acid transport and metabolism]
- gatC (b2092): galactitol-specific PTS enzyme IIC component [Carbohydrate transport and metabolism]
- gatB (b2093): galactitol-specific PTS enzyme IIB component [Carbohydrate transport and metabolism]
- gatA (b2094): galactitol-specific PTS enzyme IIA component [Carbohydrate transport and metabolism]
- gatZ (b2095): tagatose-1,6-bisphosphate aldolase 2 subunit GatZ [Carbohydrate transport and metabolism]
- gatY (b2096): tagatose-1,6-bisphosphate aldolase 2 subunit GatY [Nucleotide transport and metabolism]
- mglC (b2148): D-galactose/methyl-galactoside ABC transporter membrane subunit [Carbohydrate transport and metabolism]
- mglA (b2149): D-galactose/methyl-galactoside ABC transporter ATP binding subunit [Inorganic ion transport and metabolism]
- mglB (b2150): D-galactose/methyl-galactoside ABC transporter periplasmic binding protein [Carbohydrate transport and metabolism]
- glpT (b2240): sn-glycerol 3-phosphate:phosphate antiporter [Inorganic ion transport and metabolism]
- raiA (b2597): stationary phase translation inhibitor and ribosome stability factor [Translation, ribosomal structure and biogenesis]
- gpr (b3001): L-glyceraldehyde 3-phosphate reductase [Energy production and conversion]
- yhfK (b3358): putative transporter YhfK [Function unknown]
- pepE (b4021): peptidase E [Amino acid transport and metabolism]
- rpiB (b4090): allose-6-phosphate isomerase/ribose-5-phosphate isomerase B [Carbohydrate transport and metabolism]
- lgoR (b4357): putative DNA-binding transcriptional regulator LgoR [Transcription]

Regulator: Crp
Category: Carbon Metabolism
Overlap with the known regulon: precision 50%, recall 4%
